RPS28 (Homo sapiens): relations recorded in MSigDB transcription factor motif sets

RPS28 has its expression controlled by ARNT; MAX; MYC.